Set: pou1f1
Species: Homo sapiens
Database: Harmonizome dataset GeneRIF Biological Term Annotations
Description: POU class 1 homeobox 1. This gene encodes a member of the POU family of transcription factors that regulate mammalian development. The protein regulates expression of several genes involved in pituitary development and hormone expression. Mutations in this genes result in combined pituitary hormone deficiency. Multiple transcript variants encoding different isoforms have been found for this gene. [provided by RefSeq, Jul 2008] (NCBI Entrez Gene Database, 5449)
Set type: biological term
Association: gene-biological term associations from literature-supported statements describing functions of genes
Measurement: association by literature curation

Genes (9):
- LHX4 (LIM homeobox 4)
- OTX2 (orthodenticle homeobox 2)
- PROP1 (PROP paired-like homeobox 1)
- MIR150 (microRNA 150)
- POU1F1 (POU class 1 homeobox 1)
- CTNNB1 (catenin beta 1)
- HESX1 (HESX homeobox 1)
- PITX2 (paired like homeodomain 2)
- DNASE1 (deoxyribonuclease 1)
